Relations of Homo sapiens MUTYH in curated interaction databases, through Pathway Commons

MUTYH interacts with AGTRAP (IntAct/BioGRID) [PMID 25416956]; APEX1 (BIND/IntAct/DIP/BioGRID/HPRD) [PMID 11092888, 19820168, 24209961, 28986522]; BAAT (IntAct/BioGRID) [PMID 24412244]; CUL3 (BioGRID) [PMID 35563538]; CYLC2 (IntAct/BioGRID) [PMID 24412244]; FANCC (IntAct/BioGRID) [PMID 24412244]; HNF4A (BIND) [PMID 14988562]; HRAS (IntAct/BioGRID) [PMID 24412244]; HUS1 (BioGRID) [PMID 26377631]; HUWE1 (BioGRID) [PMID 24443563]; LMNA (BioGRID) [PMID 24623722]; LRSAM1 (IntAct/HPRD) [PMID 16169070]; MMS19 (BioGRID) [PMID 22678362]; MSANTD3 (IntAct/BioGRID) [PMID 24412244]; MSH2 (IntAct/BioGRID) [PMID 11801590, 17081686]; MSH6 (BIND/BioGRID/HPRD) [PMID 11801590]; NANOG (BioGRID) [PMID 26687479]; NME4 (BioGRID) [PMID 27499296]; PCNA (BIND/BioGRID/HPRD) [PMID 11092888, 26377631]; POLL (IntAct/DIP) [PMID 19820168]; RAD9A (BioGRID) [PMID 25127721, 26312135]; RPA1 (BIND/BioGRID/HPRD) [PMID 11092888]; RPA4 (HPRD) [PMID 11092888]; SEC61B (IntAct/BioGRID) [PMID 24412244]; SIRT6 (BioGRID) [PMID 26063178].
MUTYH interacts with SMAD1 (IntAct/BioGRID) [PMID 24412244]; TDRD7 (IntAct/BioGRID) [PMID 24412244]; TOPBP1 (BioGRID) [PMID 26312135]; TSTD2 (IntAct/BioGRID) [PMID 24412244]; XPA (IntAct/BioGRID) [PMID 24412244].